Organism: Homo sapiens
Source: Enrichr library Azimuth 2023
Set type: marker genes of a cell type
Resource: https://azimuth.hubmapconsortium.org/

Genes (9):
- ADGRL4 (adhesion G protein-coupled receptor L4)
- CD34 (CD34 molecule)
- GFOD1 (Gfo/Idh/MocA-like oxidoreductase domain containing 1)
- CCDC3 (coiled-coil domain containing 3)
- HEG1 (heart development protein with EGF like domains 1)
- ADAMTS6 (ADAM metallopeptidase with thrombospondin type 1 motif 6)
- CHRM3 (cholinergic receptor muscarinic 3)
- PALMD (palmdelphin)
- CDH13 (cadherin 13)

Gene set: Kidney-L2-Afferent / Efferent Arteriole Endothelial
